SB 202190
Homo sapiens, DSigDB

Evidence: kinase inhibitor profiling, Roche panel

Targets (1):
- MAPK14 (mitogen-activated protein kinase 14): Ki 5.01187 nM
